Organism: Homo sapiens
Source: Harmonizome dataset GDSC Cell Line Gene Expression Profiles
Set type: cell line
Association: gene-cell line associations by differential expression of gene across cell lines
Measurement: gene expression by microarray

High expression (95):
CDK12 MED1 WNT11 NAPG CACNB1 EXPH5 SOWAHC KCNB2 SULT2B1 RAPGEFL1 C5AR1 SLC35C1 TCAP IGSF9B LASP1 PIP4K2B PSMB3 GRB7 STARD3 ABLIM1 ERBB2 NR1H3 MGAT5 ACTL8 GAN
CTBP2 PCGF2 FGF20 EPS8L1 WIPF2 IVL CDC6 KRT23 TERF1 SGPL1 ODAM LAD1 PPP3CA PIK3C2G EDAR KRT17 GSC2 CLN8 FGF3 SLC9A2 TNNI2 PGAP3 MTPAP UPK3B AQP5
TCF20 TNK2 PCDH1 PTPRU MAOB RABGAP1 EPB42 KLK7 PLA2G4B PADI1 LORICRIN RNF43 NFAT5 MSLN SHB SLC2A1 ARL15 VPS37B GJB3 CDC42EP4 SIM2 GOLIM4 ELOVL1 GJC2 LLGL2
TMEM63A GMPS CNNM1 CEMIP2 EMP2 PHLDB1 KLK6 ZNF551 CASC3 MED24 BMP4 PMEPA1 PEX16 A4GALT PRR5 PTK6 PPFIBP1 FOXJ1 MCTP1 OBSCN

Low expression (136):
SNRPC, PAXIP1, WHR1, ELOVL5, GSR, AQP4, AP4S1, MMUT, ASH2L, STX12, CHST8, STXBP6, PRR4, SEL1L, SIGLEC6, ZDHHC4, ATP8B2, PTX3, TIGD6, BNIP3, DLL3, NFU1, ATP6V0E2, H2BC12L, ATP10A,
COPB1, CNOT4, LSM8, IFRD1, NCAM2, APIP, NPHS1, DEGS1, SEMA6A, PIGF, ENO3, KCNJ5, MARCHF3, GNG3, GIMAP5, FRS2, TDP2, PTGDS, RPAIN, MRPL39, IRS2, PSMA6, ERG, CGGBP1, BAG4,
TCP11L1, H2BC4, CSNK2B, RNASE4, PTENP1, LOC644450, DNAJB9, RRAS2, BMP8B, POT1, POLI, EIF1B, BACH1, COL13A1, CLEC11A, TMEM168, KCNJ15, ZNF322P1, DHX16, TCEA1, TRIM27, GOLT1B, LHCGR, CBR3, NOL7,
NSMAF, TPP1, FBXL7, LRRC31, CHODL, PMM1, NDUFA5, DAD1, OXA1L, PEX6, CILK1, CES2, MRPL15, KCNV1, CPM, MOB3B, DDI2, SEC23A, TBC1D19, ZNF318, WWC3, ZNF552, CLIC4, SLC31A2, RANGRF,
SOAT1, MPO, APCS, SLC6A2, MTCL1, INHBA, NELFE, FBXO9, HIVEP3, TSG101, VPS26C, SUPT3H, ZNF277, MAGEB2, POU4F1, USP16, CCDC15, GPS2, NGDN, BMX, DCP1A, NUP153, FGL2, CYP20A1, CHST1,
OLFM1, POMGNT1, WASF3, STARD5, DERL2, ZNF747, RNF5, OR7E24, CPA2, MYL3, ABHD4

Gene list: NCI-N87
